exploration behavior
Sus scrofa, Gene Ontology annotations

The specific behavior of an organism in response to a novel environment or stimulus.

Identifier: GO:0035640
Synonyms: exploration behaviour; exploratory behavior; exploratory behaviour
Parent terms: is a behavior
Child terms with annotated genes: locomotory exploration behavior (4)
Aspect: biological process
Evidence codes: IEA electronic annotation

Genes annotated directly: involved in, IEA (4):
CHRD, HTR1A, LRRK2, SLC1A1

Further genes annotated to more specific terms (3):
- APOE (apolipoprotein E)
- DRD4 (dopamine receptor D4)
- CRBN (cereblon)
